Set: telomere tethering at nuclear periphery (GO:0034398)
Species: Saccharomyces cerevisiae
Database: YeastEnrichr library GO Biological Process 2018
Set type: genes annotated to a Gene Ontology biological process

Genes (15):
NUP84 NUP116 NUP60 NUP145 NUP170 ESC1 NUP120 MLP2 SIR3 NUP100 MLP1 MPS3 SIR4 NUP133 SIR2
